SNORD20 (Homo sapiens): relations recorded in curated interaction databases

SNORD20 interacts with RNA18S5 (IntAct) [PMID 27184079]; TRIM25 (BioGRID) [PMID 29117863].